cellular response to brain-derived neurotrophic factor stimulus (GO:1990416)
Homo sapiens, miEAA, GO Annotations indirect mature

microRNAs (40):
hsa-let-7b-5p, hsa-miR-107, hsa-miR-122-5p, hsa-miR-145-3p, hsa-miR-183-5p, hsa-miR-1915-5p, hsa-miR-200c-3p, hsa-miR-204-5p, hsa-miR-22-3p, hsa-miR-2276-3p, hsa-miR-26b-5p, hsa-miR-3157-3p, hsa-miR-330-3p, hsa-miR-335-5p, hsa-miR-34c-5p, hsa-miR-3677-5p, hsa-miR-3926, hsa-miR-411-5p, hsa-miR-4312, hsa-miR-4527, hsa-miR-4694-3p, hsa-miR-4772-3p, hsa-miR-4793-5p, hsa-miR-4796-3p, hsa-miR-5093,
hsa-miR-518a-5p, hsa-miR-520g-3p, hsa-miR-520h, hsa-miR-527, hsa-miR-548q, hsa-miR-548s, hsa-miR-581, hsa-miR-6503-5p, hsa-miR-6505-5p, hsa-miR-6741-5p, hsa-miR-6886-3p, hsa-miR-8063, hsa-miR-873-5p, hsa-miR-874-3p, hsa-miR-938
